Compound: BRL 54443 maleate
Species: Homo sapiens
Database: DSigDB
Evidence: ChEMBL activity

Targets (1):
- EHMT2 (euchromatic histone lysine methyltransferase 2): Potency 12589.3 nM
